Submucosal Gland Basal cells - Respiratory System
Homo sapiens, Enrichr library HuBMAP ASCTplusB augmented 2022

Set type: marker genes of a cell type
Resource: https://hubmapconsortium.github.io/ccf-asct-reporter/

Genes (101):
- ADGRA3 (adhesion G protein-coupled receptor A3)
- ADH7 (alcohol dehydrogenase 7 (class IV), mu or sigma polypeptide)
- ALDH3B2 (aldehyde dehydrogenase 3 family member B2)
- AMOTL2 (angiomotin like 2)
- APP (amyloid beta precursor protein)
- ATP12A (ATPase H+/K+ transporting non-gastric alpha2 subunit)
- CALML3 (calmodulin like 3)
- CAMSAP2 (calmodulin regulated spectrin associated protein family member 2)
- CAPNS2 (calpain small subunit 2)
- CBLC (Cbl proto-oncogene C)
- CDC42BPA (CDC42 binding protein kinase alpha)
- CDH3 (cadherin 3)
- CERS3 (ceramide synthase 3)
- CHMP4B (charged multivesicular body protein 4B)
- CLCA2 (chloride channel accessory 2)
- CLCA4 (chloride channel accessory 4)
- CMTM4 (CKLF like MARVEL transmembrane domain containing 4)
- COL17A1 (collagen type XVII alpha 1 chain)
- DSG3 (desmoglein 3)
- ENAH (ENAH actin regulator)
- ENTPD3 (ectonucleoside triphosphate diphosphohydrolase 3)
- EPHB4 (EPH receptor B4)
- ESRP1 (epithelial splicing regulatory protein 1)
- FAT2 (FAT atypical cadherin 2)
- FGFBP1 (fibroblast growth factor binding protein 1)
- FOXC1 (forkhead box C1)
- FOXN1 (forkhead box N1)
- FUT3 (fucosyltransferase 3 (Lewis blood group))
- FXYD3 (FXYD domain containing ion transport regulator 3)
- GJB2 (gap junction protein beta 2)
- GJB3 (gap junction protein beta 3)
- GJB4 (gap junction protein beta 4)
- GJB5 (gap junction protein beta 5)
- GJB6 (gap junction protein beta 6)
- GLIS2 (GLIS family zinc finger 2)
- GNG12 (G protein subunit gamma 12)
- GPR87 (G protein-coupled receptor 87)
- GRHL2 (grainyhead like transcription factor 2)
- GSDMC (gasdermin C)
- IRF6 (interferon regulatory factor 6)
- ITGB6 (integrin subunit beta 6)
- IVL (involucrin)
- JADE3 (jade family PHD finger 3)
- KCTD3 (potassium channel tetramerization domain containing 3)
- KRT13 (keratin 13)
- KRT14 (keratin 14)
- KRT15 (keratin 15)
- KRT16 (keratin 16)
- KRT16P6 (keratin 16 pseudogene 6)
- KRT17 (keratin 17)
- KRT17P1 (keratin 17 pseudogene 1)
- KRT23 (keratin 23)
- KRT5 (keratin 5)
- KRT6A (keratin 6A)
- KRT6B (keratin 6B)
- KRT6C (keratin 6C)
- LAD1 (ladinin 1)
- LAMC1 (laminin subunit gamma 1)
- LGALS7 (galectin 7)
- LGALS7B (galectin 7B)
- LRP11 (LDL receptor related protein 11)
- LRP6 (LDL receptor related protein 6)
- LY6D (lymphocyte antigen 6 family member D)
- MEX3D (mex-3 RNA binding family member D)
- MUC4 (mucin 4, cell surface associated)
- NCKAP1 (NCK associated protein 1)
- NECTIN4 (nectin cell adhesion molecule 4)
- NLGN2 (neuroligin 2)
- NR2F2 (nuclear receptor subfamily 2 group F member 2)
- NUAK1 (NUAK family kinase 1)
- OCRL (OCRL inositol polyphosphate-5-phosphatase)
- OVOL1 (ovo like transcriptional repressor 1)
- PAWR (pro-apoptotic WT1 regulator)
- PCGF2 (polycomb group ring finger 2)
- PGLYRP4 (peptidoglycan recognition protein 4)
- PHKA1 (phosphorylase kinase regulatory subunit alpha 1)
- PKP1 (plakophilin 1)
- PRSS22 (serine protease 22)
- RAB25 (RAB25, member RAS oncogene family)
- RAI14 (retinoic acid induced 14)
- RBFOX2 (RNA binding fox-1 homolog 2)
- RNASE7 (ribonuclease A family member 7)
- S100A14 (S100 calcium binding protein A14)
- SERPINB13 (serpin family B member 13)
- SERPINB3 (serpin family B member 3)
- SERPINB5 (serpin family B member 5)
- SHB (SH2 domain containing adaptor protein B)
- SNX7 (sorting nexin 7)
- SPRR1B (small proline rich protein 1B)
- SPRR2A (small proline rich protein 2A)
- SPRR2D (small proline rich protein 2D)
- SPRR3 (small proline rich protein 3)
- ST6GALNAC1 (ST6 N-acetylgalactosaminide alpha-2,6-sialyltransferase 1)
- SYT8 (synaptotagmin 8)
- TACSTD2 (tumor associated calcium signal transducer 2)
- TJP1 (tight junction protein 1)
- TMPRSS4 (transmembrane serine protease 4)
- TP63 (tumor protein p63)
- TRIM29 (tripartite motif containing 29)
- VTCN1 (V-set domain containing T cell activation inhibitor 1)
- ZNF750 (zinc finger protein 750)
